Organism: Homo sapiens
Source: GenCC gene-disease validity submissions

Genes (1):
- AFF3 (ALF transcription elongation factor 3): strong (autosomal dominant, Labcorp Genetics (formerly Invitae)) PMID:18616733 PMID:24763282; strong (autosomal dominant, G2P) PMID:33961779 PMID:36576140; strong (autosomal dominant, PanelApp Australia) PMID:31388108 PMID:33961779

Disease: KINSSHIP syndrome
Identifier: MONDO:0851095
